Organism: Caenorhabditis elegans
Source: WormBase anatomy annotations

Genes expressed here (7):
- egl-18 (Putative transcription factor egl-18): WBPaper00004833
- elt-6 (Transcription factor elt-6): WBPaper00004833
- hlh-2 (Helix-loop-helix protein hlh-2): WBPaper00002826
- med-1 (GATA-type domain-containing protein): WBPaper00004636
- pha-4 (Defective pharyngeal development protein 4): WBPaper00031983
- tbx-8 (T-box transcription factor tbx-8): uncertain, WBPaper00006477
- tbx-9 (T-box transcription factor tbx-9): uncertain, WBPaper00006477

Genes expressed here: WBPaper00040986 (21):
- swsn-7 (ARID domain-containing protein;SWI/SNF chromatin remodeling complex subunit swsn-7)
- lin-26 (Transcription factor lin-26)
- ceh-16 (Homeobox protein engrailed-like ceh-16)
- sma-9 (Transcription factor sma-9)
- ceh-21 (Homeobox protein ceh-21)
- egl-27 (Egg-laying defective protein 27;GATA-type domain-containing protein)
- nfyb-1 (Nuclear transcription factor Y subunit nfyb-1)
- sup-37 (C2H2-type domain-containing protein)
- ceh-41 (Homeobox domain-containing protein)
- eef-1A.1 (Elongation factor 1-alpha)
- B0310.2 (C2H2-type domain-containing protein;Putative zinc finger protein B0310.2)
- glp-1 (glp-1/Notch intracellular domain)
- sdz-38 (C2H2-type domain-containing protein)
- saeg-2 (Suppressor of activated egl-4 protein 2)
- dhhc-10 (Palmitoyltransferase)
- mep-1 (MOG interacting and ectopic P-granules protein 1)
- zip-8 (bZIP transcription factor 8)
- ceh-36 (Homeobox protein ceh-36)
- dmd-4 (Doublesex- and mab-3-related transcription factor dmd-4)
- nhr-49 (NR LBD domain-containing protein;Nuclear hormone receptor family member nhr-49)
- dpl-1 (Transcription factor dpl-1)

Structure: MSpapaa
embryonic cell
Identifier: WBbt:0006351
Parent terms: is a embryonic cell
